Gene list: LINC02655
Species: Homo sapiens
Database: Enrichr library lncHUB lncRNA Co-Expression
Set type: genes whose expression correlates most with the named gene across public RNA-seq samples
Resource: https://amp.pharm.mssm.edu/lnchub/

Genes (100):
- FOXH1 (forkhead box H1)
- PDZD7 (PDZ domain containing 7)
- RFXANK (regulatory factor X associated ankyrin containing protein)
- TPTE2 (transmembrane phosphoinositide 3-phosphatase and tensin homolog 2)
- KRTAP20-3 (keratin associated protein 20-3)
- MTG1 (mitochondrial ribosome associated GTPase 1)
- BST2 (bone marrow stromal cell antigen 2)
- PMFBP1 (polyamine modulated factor 1 binding protein 1)
- BACC1 (BPTF associated chromatin complex component 1)
- NR2C2AP (nuclear receptor 2C2 associated protein)
- UBA52 (ubiquitin A-52 residue ribosomal protein fusion product 1)
- NDUFB11 (NADH:ubiquinone oxidoreductase subunit B11)
- SUPV3L1 (Suv3 like RNA helicase)
- NOSIP (nitric oxide synthase interacting protein)
- FDX2 (ferredoxin 2)
- HSFX3 (heat shock transcription factor family, X-linked member 3)
- NDUFA13 (NADH:ubiquinone oxidoreductase subunit A13)
- USF1 (upstream transcription factor 1)
- TRMU (tRNA mitochondrial 2-thiouridylase)
- TRMT1 (tRNA methyltransferase 1)
- CDK3 (cyclin dependent kinase 3)
- IRF3 (interferon regulatory factor 3)
- SNRPD2 (small nuclear ribonucleoprotein D2 polypeptide)
- P2RY11 (purinergic receptor P2Y11)
- SLC25A28 (solute carrier family 25 member 28)
- GPATCH3 (G-patch domain containing 3)
- BCL7C (BAF chromatin remodeling complex subunit BCL7C)
- PAXX (PAXX non-homologous end joining factor)
- PLAC8L1 (PLAC8 like 1)
- LENG1 (leukocyte receptor cluster member 1)
- UBXN11 (UBX domain protein 11)
- THAP3 (THAP domain containing 3)
- LSMEM2 (leucine rich single-pass membrane protein 2)
- OR7A17 (olfactory receptor family 7 subfamily A member 17)
- INAFM1 (InaF motif containing 1)
- SAC3D1 (SAC3 domain containing 1)
- SGF29 (SAGA complex associated factor 29)
- NDUFA11 (NADH:ubiquinone oxidoreductase subunit A11)
- RAD9A (RAD9 checkpoint clamp component A)
- FSCN3 (fascin actin-bundling protein 3)
- RIPPLY3 (ripply transcriptional repressor 3)
- NDUFA3 (NADH:ubiquinone oxidoreductase subunit A3)
- MIIP (migration and invasion inhibitory protein)
- SCNM1 (sodium channel modifier 1)
- ELOB (elongin B)
- PSMG3 (proteasome assembly chaperone 3)
- CEP131 (centrosomal protein 131)
- AURKAIP1 (aurora kinase A interacting protein 1)
- ATRIP (ATR interacting protein)
- LIN37 (lin-37 DREAM MuvB core complex component)
- TEDC2 (tubulin epsilon and delta complex 2)
- CCDC167 (coiled-coil domain containing 167)
- SLC25A41 (solute carrier family 25 member 41)
- STX10 (syntaxin 10)
- PUSL1 (pseudouridine synthase like 1)
- FKBPL (FKBP prolyl isomerase like)
- PET100 (PET100 cytochrome c oxidase chaperone)
- QPCTL (glutaminyl-peptide cyclotransferase like)
- WASHC1 (WASH complex subunit 1)
- SPC24 (SPC24 component of NDC80 kinetochore complex)
- ROMO1 (reactive oxygen species modulator 1)
- SAMD11 (sterile alpha motif domain containing 11)
- RECQL4 (RecQ like helicase 4)
- C1orf159 (chromosome 1 open reading frame 159)
- MRPL52 (mitochondrial ribosomal protein L52)
- CCS (copper chaperone for superoxide dismutase)
- PRR22 (proline rich 22)
- RP9 (RP9 pre-mRNA splicing factor)
- TEDC1 (tubulin epsilon and delta complex 1)
- LRTM1 (leucine rich repeat transmembrane protein 1)
- TRAIP (TRAF interacting protein)
- RPL27A (ribosomal protein L27a)
- GALP (galanin like peptide)
- TEN1-CDK3 (TEN1-CDK3 readthrough (NMD candidate))
- HSFX4 (heat shock transcription factor family, X-linked member 4)
- RBMX2 (RNA binding motif protein X-linked 2)
- PBX4 (PBX homeobox 4)
- SNRPA (small nuclear ribonucleoprotein polypeptide A)
- ARL6IP4 (ARF like GTPase 6 interacting protein 4)
- GDF5 (growth differentiation factor 5)
- TRIR (telomerase RNA component interacting RNase)
- OR4K5 (olfactory receptor family 4 subfamily K member 5)
- PINX1 (PIN2 (TERF1) interacting telomerase inhibitor 1)
- HAUS7 (HAUS augmin like complex subunit 7)
- RRP1 (ribosomal RNA processing 1)
- BRICD5 (BRICHOS domain containing 5)
- NAA10 (N-alpha-acetyltransferase 10, NatA catalytic subunit)
- ABHD1 (abhydrolase domain containing 1)
- RPLP2 (ribosomal protein lateral stalk subunit P2)
- COMMD4 (COMM domain containing 4)
- FAM174C (family with sequence similarity 174 member C)
- ZBTB48 (zinc finger and BTB domain containing 48)
- PTTG2 (pituitary tumor-transforming 2)
- PNKP (polynucleotide kinase 3'-phosphatase)
- TMSB10 (thymosin beta 10)
- CBLL2 (Cbl proto-oncogene like 2)
- GADD45GIP1 (GADD45G interacting protein 1)
- LAMTOR4 (late endosomal/lysosomal adaptor, MAPK and MTOR activator 4)
- SH2D4B (SH2 domain containing 4B)
- PPAN (peter pan homolog)
